Organism: Homo sapiens
Source: miEAA, miRPathDB GO Biological process mature

microRNAs (1):
- hsa-miR-34a-5p

microRNA set: cellular response to cobalt ion
